Organism: Homo sapiens
Source: miEAA, GO Annotations indirect mature

microRNAs (32):
hsa-miR-4323, hsa-miR-532-5p, hsa-miR-197-3p, hsa-miR-143-3p, hsa-miR-1182, hsa-miR-6760-3p, hsa-miR-3620-3p, hsa-miR-4770, hsa-miR-4758-3p, hsa-miR-512-5p, hsa-miR-1255b-5p, hsa-miR-1255a, hsa-miR-1266-5p, hsa-miR-181a-5p, hsa-miR-138-5p, hsa-miR-346, hsa-miR-4712-3p, hsa-miR-1207-5p, hsa-miR-7112-3p, hsa-miR-3161, hsa-miR-3605-5p, hsa-miR-498-5p, hsa-miR-1226-3p, hsa-miR-6776-3p, hsa-miR-422a,
hsa-miR-6740-3p, hsa-miR-335-5p, hsa-miR-6088, hsa-miR-193b-3p, hsa-miR-3064-5p, hsa-miR-4733-3p, hsa-miR-3682-3p

microRNA set: RNA-directed RNA polymerase complex (GO:0031379)
